digestive tract development
Homo sapiens, Harmonizome dataset GO Biological Process Annotations 2025

The process whose specific outcome is the progression of the digestive tract over time, from its formation to the mature structure. The digestive tract is the anatomical structure through which food passes and is processed. (Gene Ontology, GO_0048565)

Link: http://amigo.geneontology.org/amigo/term/GO:0048565
Set type: biological process
Association: gene-biological process associations from curated gene annotations
Measurement: association by literature curation

Genes (43):
- AGR2 (anterior gradient 2, protein disulphide isomerase family member)
- BBS7 (Bardet-Biedl syndrome 7)
- CCDC39 (coiled-coil domain 39 molecular ruler complex subunit)
- CCDC40 (coiled-coil domain 40 molecular ruler complex subunit)
- CDX1 (caudal type homeobox 1)
- CDX2 (caudal type homeobox 2)
- CDX4 (caudal type homeobox 4)
- CHD8 (chromodomain helicase DNA binding protein 8)
- CLMP (CXADR like cell adhesion molecule)
- COBL (cordon-bleu WH2 repeat protein)
- CXCL8 (C-X-C motif chemokine ligand 8)
- DNAAF1 (dynein axonemal assembly factor 1)
- DNAAF19 (dynein axonemal assembly factor 19)
- EDNRB (endothelin receptor type B)
- EPHB3 (EPH receptor B3)
- FGFR2 (fibroblast growth factor receptor 2)
- FOXF1 (forkhead box F1)
- GATA4 (GATA binding protein 4)
- GATA5 (GATA binding protein 5)
- GATA6 (GATA binding protein 6)
- GLI1 (GLI family zinc finger 1)
- GLI2 (GLI family zinc finger 2)
- GLI3 (GLI family zinc finger 3)
- KIT (KIT proto-oncogene, receptor tyrosine kinase)
- MEGF8 (multiple EGF like domains 8)
- MIXL1 (Mix paired-like homeobox)
- NIPBL (NIPBL cohesin loading factor)
- NKX2-6 (NK2 homeobox 6)
- NPY (neuropeptide Y)
- PCSK5 (proprotein convertase subtilisin/kexin type 5)
- PKD1 (polycystin 1, transient receptor potential channel interacting)
- PKDCC (protein kinase domain containing, cytoplasmic)
- PYY (peptide YY)
- RAB4A-AS1 (RAB4A antisense RNA 1)
- RARB (retinoic acid receptor beta)
- RARRES2 (retinoic acid receptor responder 2)
- SALL1 (spalt like transcription factor 1)
- SFRP5 (secreted frizzled related protein 5)
- SMOX (spermine oxidase)
- STRA6 (signaling receptor and transporter of retinol STRA6)
- TGFB2 (transforming growth factor beta 2)
- TNF (tumor necrosis factor)
- ZIC3 (Zic family zinc finger 3)
